microRNA set: positive regulation of type I interferon production
Species: Homo sapiens
Database: miEAA, miRPathDB GO Biological process mature

microRNAs (10):
- hsa-miR-149-5p
- hsa-miR-223-3p
- hsa-miR-203a-3p
- hsa-miR-624-3p
- hsa-miR-140-5p
- hsa-miR-21-5p
- hsa-let-7b-5p
- hsa-miR-331-3p
- hsa-miR-146a-5p
- hsa-miR-199a-5p
